# succinyl-CoA catabolic process

Organism: Homo sapiens
Source: Gene Ontology annotations
Aspect: biological process
Evidence codes: IEA electronic annotation; ISS sequence or structural similarity; NAS non-traceable author statement

The chemical reactions and pathways resulting in the breakdown of succinyl-CoA.

Genes annotated directly (6):
- SUCLG2 (succinate-CoA ligase GDP-forming subunit beta): involved in, NAS PMID:32627745
- SUCLA2 (succinate-CoA ligase ADP-forming subunit beta): involved in, NAS PMID:32627745
- SUCLG1 (succinate-CoA ligase GDP/ADP-forming subunit alpha): involved in, NAS PMID:32627745
- NUDT8 (nudix hydrolase 8): involved in, ISS
- NUDT19 (nudix hydrolase 19): involved in, ISS; IEA
- NUDT7 (nudix hydrolase 7): involved in, ISS; IEA

Complexes and other annotated entities (2):
- Mitochondrial succinyl-CoA synthetase complex, ATP-specific variant: involved in, NAS PMID:32627745
- Mitochondrial succinyl-CoA synthetase complex, GTP-specific variant: involved in, NAS PMID:32627745

Identifier: GO:1901289
Synonyms: succinyl-CoA breakdown; succinyl-CoA catabolism; succinyl-CoA degradation
Parent terms: is a succinyl-CoA metabolic process; is a sulfur compound catabolic process; is a purine-containing compound catabolic process; is a nucleoside phosphate catabolic process
